OMIM Gene-Disease Associations
Organism: Homo sapiens
Source: Harmonizome
Disease- or phenotype-causing gene mutations for heritable human diseases or phenotypes curated from biomedical publications

GJB3 (deafness, autosomal dominant 2b)
APOB (hypercholesterolemia, due to ligand-defective apo b)
CHRNA1, CHRND, CHRNE (myasthenic syndrome, fast-channel congenital)
GJA3 (cataract 14, multiple types)
PSEN1 (alzheimer disease, type 3, with spastic paraparesis and unusual plaques)
ABCA4 (cone-rod dystrophy 3)
MASP1 (3mc syndrome 1)
FGF8 (hypogonadotropic hypogonadism 6 with or without anosmia)
ABCG2 ([junior blood group system])
KRT74 (ectodermal dysplasia 7, hair/nail type)
NOS3, PLAU ({alzheimer disease, late-onset, susceptibility to})
SLC6A4 ({anxiety-related personality traits})
RHO (retinitis pigmentosa 4, autosomal dominant or recessive)
IL11RA (craniosynostosis and dental anomalies)
TPH2 ({unipolar depression, susceptibility to})
ATP13A2 (?ceroid lipofuscinosis, neuronal, 12)
MARS2 (spastic ataxia 3, autosomal recessive)
PSC (cholangitis, primary sclerosing)
PLA2G6 (neurodegeneration with brain iron accumulation 2b)
MC1R ({melanoma, cutaneous malignant, 5})
MMAB (methylmalonic aciduria, vitamin b12-responsive, due to defect in synthesis of adenosylcobalamin, cblb complementation type)
SPG25 (spastic paraplegia 25, autosomal recessive)
POU4F3 (deafness, autosomal dominant 15)
AVSD1 ({atrioventricular septal defect, susceptibility to, 1})
PROM1 (macular dystrophy, retinal, 2)
ATP5F1A (?mitochondrial complex (atp synthase) deficiency, nuclear type 4)
MGR6 (migraine with or without aura, susceptibility to)
ANGPTL4 (plasma triglyceride level qtl, low)
YAP1 (coloboma, ocular, with or without hearing impairment, cleft lip/palate, and/or mental retardation)
SCO1 (hepatic failure, early onset, and neurologic disorder)
